# STMN4

Organism: Homo sapiens
Source: Enrichr library BioPlex 2017
Set type: proteins that physically interact with the named protein or belong to its complex
Resource: http://bioplex.hms.harvard.edu/

Genes (13):
TRAPPC5, TRAPPC3, TRAPPC2, CHMP5, PTPRD, TRAPPC1, TRAPPC4, TRAPPC10, TRAPPC6B, TRAPPC14, TRAPPC9, VTA1, GCA
